Organism: Homo sapiens
Source: Enrichr library BioPlex 2017
Set type: proteins that physically interact with the named protein or belong to its complex
Resource: http://bioplex.hms.harvard.edu/

Genes (15):
SUCLG1 MKLN1 MTNAP1 GTPBP10 ZNF146 IQGAP2 ZMYND19 HARS2 MTIF2 RAD21 DNLZ LONP2 GFM1 MCCC1 METAP2

Gene set: SUCLA2
